microRNA set: CUGGUGG
Species: Gallus gallus
Database: miEAA, miRBase Seed family mature

microRNAs (1):
- gga-miR-6646-3p
